Organism: Homo sapiens
Source: miEAA, GO Annotations indirect mature

microRNAs (76):
- hsa-let-7c-5p
- hsa-miR-1827
- hsa-miR-30c-1-3p
- hsa-miR-7106-5p
- hsa-miR-3178
- hsa-miR-4537
- hsa-miR-6808-5p
- hsa-miR-7160-5p
- hsa-miR-6788-5p
- hsa-let-7d-5p
- hsa-miR-4768-3p
- hsa-miR-6866-3p
- hsa-miR-455-3p
- hsa-miR-6742-3p
- hsa-miR-149-3p
- hsa-miR-6512-3p
- hsa-miR-6780a-5p
- hsa-miR-6840-3p
- hsa-miR-7703
- hsa-miR-6861-5p
- hsa-miR-3929
- hsa-miR-5690
- hsa-let-7e-5p
- hsa-miR-7977
- hsa-miR-3689b-3p
- hsa-miR-6883-5p
- hsa-miR-3927-3p
- hsa-miR-98-5p
- hsa-miR-6516-5p
- hsa-miR-6720-5p
- hsa-miR-4728-5p
- hsa-miR-3689a-3p
- hsa-miR-4458
- hsa-miR-887-5p
- hsa-miR-4478
- hsa-miR-665
- hsa-miR-30c-2-3p
- hsa-miR-940
- hsa-miR-6086
- hsa-miR-6799-5p
- hsa-miR-890
- hsa-miR-6499-3p
- hsa-miR-4479
- hsa-miR-4722-5p
- hsa-miR-508-5p
- hsa-miR-4451
- hsa-miR-6785-5p
- hsa-let-7i-5p
- hsa-miR-5694
- hsa-miR-6849-3p
- hsa-miR-1273h-5p
- hsa-miR-485-5p
- hsa-miR-188-5p
- hsa-let-7g-5p
- hsa-miR-4780
- hsa-miR-4500
- hsa-miR-4252
- hsa-let-7f-5p
- hsa-miR-6780b-3p
- hsa-miR-6893-5p
- hsa-miR-30b-3p
- hsa-miR-377-5p
- hsa-miR-6779-5p
- hsa-miR-766-3p
- hsa-miR-661
- hsa-miR-320a-3p
- hsa-miR-4793-3p
- hsa-let-7a-5p
- hsa-miR-6884-5p
- hsa-miR-4649-3p
- hsa-let-7b-5p
- hsa-miR-623
- hsa-miR-555
- hsa-miR-6831-5p
- hsa-miR-3689c
- hsa-miR-194-5p

microRNA set: renal water transport (GO:0003097)
